# ANKHD1

Organism: Homo sapiens
Source: Enrichr library BioPlex 2017
Set type: proteins that physically interact with the named protein or belong to its complex
Resource: http://bioplex.hms.harvard.edu/

Genes (23):
- AKAP17A (A-kinase anchoring protein 17A)
- C6orf141 (chromosome 6 open reading frame 141)
- CDX1 (caudal type homeobox 1)
- CERKL (CERK like autophagy regulator)
- FGF3 (fibroblast growth factor 3)
- FGF8 (fibroblast growth factor 8)
- FOSL2 (FOS like 2, AP-1 transcription factor subunit)
- H2AX (H2A.X variant histone)
- HOXC4 (homeobox C4)
- HOXD4 (homeobox D4)
- IL17RA (interleukin 17 receptor A)
- IRF9 (interferon regulatory factor 9)
- MAGEA1 (MAGE family member A1)
- NOB1 (NIN1 (RPN12) binding protein 1 homolog)
- RBM23 (RNA binding motif protein 23)
- SFRP4 (secreted frizzled related protein 4)
- SIX2 (SIX homeobox 2)
- STX11 (syntaxin 11)
- TRIM41 (tripartite motif containing 41)
- TULP3 (TUB like protein 3)
- ZC3H3 (zinc finger CCCH-type containing 3)
- ZNF263 (zinc finger protein 263)
- ZNF433 (zinc finger protein 433)
